Organism: Homo sapiens
Source: DSigDB
Evidence: ChEMBL activity

Targets (1):
- SMN1; SMN2: Potency 12589.3 nM

Compound: Dibenzoylmethane
